Organism: Canis lupus familiaris
Source: Gene Ontology annotations
Aspect: biological process
Evidence codes: IEA electronic annotation; ISS sequence or structural similarity

Genes annotated directly (3):
- TGFB2 (transforming growth factor beta 2): involved in, IEA
- TGFB1 (transforming growth factor beta 1): involved in, IEA; ISS
- TGFB3 (transforming growth factor beta 3): involved in, IEA

GO term: salivary gland morphogenesis
The process in which the anatomical structures of the salivary gland are generated and organized.
Identifier: GO:0007435
Parent terms: is a gland morphogenesis; part of salivary gland development
